Organism: Homo sapiens
Source: miEAA, miRPathDB GO Biological process mature

microRNAs (2):
- hsa-miR-138-5p
- hsa-miR-145-5p

microRNA set: maintenance of gastrointestinal epithelium
